STAT1 (signal transducer and activator of transcription 1) (part 4 of 5)
Homo sapiens, TFLink, small- and large-scale evidence

Targets, continued:
PIH1D2, PIK3AP1, PIK3C2A, PIK3C2B, PIK3C3, PIK3CA, PIK3CB, PIK3CD, PIK3CG, PIK3IP1, PIK3R1, PIK3R2, PIK3R3, PIK3R4, PIK3R5, PIK3R6, PIKFYVE, PILRA, PIM1, PIM2, PIM3, PIMREG, PIN1, PIN4, PINK1,
PINLYP, PINX1, PIP4K2A, PIP4K2B, PIP4K2C, PIP4P1, PIP4P2, PIP5K1A, PIP5K1B, PIP5K1C, PIP5KL1, PIPOX, PIR, PISD, PITHD1, PITPNA, PITPNB, PITPNC1, PITPNM1, PITPNM2, PITPNM3, PITRM1, PITX1, PITX2, PITX3,
PIWIL2, PIWIL4, PJA1, PJA2, PJVK, PKD1, PKD1L2, PKD1L3, PKD2, PKD2L2, PKDCC, PKHD1L1, PKIA, PKIB, PKIG, PKLR, PKM, PKMYT1, PKN1, PKN2, PKN3, PKNOX1, PKP2, PKP3, PKP4,
PLA1A, PLA2G12A, PLA2G15, PLA2G1B, PLA2G2A, PLA2G2D, PLA2G2F, PLA2G3, PLA2G4A, PLA2G4B, PLA2G4C, PLA2G4D, PLA2G4F, PLA2G6, PLA2G7, PLAA, PLAAT1, PLAAT3, PLAAT4, PLAAT5, PLAC8, PLAC9, PLAG1, PLAGL1, PLAGL2,
PLAT, PLAU, PLAUR, PLB1, PLBD1, PLBD2, PLCB1, PLCB2, PLCB3, PLCB4, PLCD1, PLCD3, PLCE1, PLCG1, PLCG2, PLCH1, PLCL2, PLCXD1, PLCXD2, PLD1, PLD2, PLD3, PLD4, PLD6, PLEC,
PLEK, PLEKHA1, PLEKHA2, PLEKHA3, PLEKHA4, PLEKHA5, PLEKHA6, PLEKHA7, PLEKHA8, PLEKHB1, PLEKHB2, PLEKHF1, PLEKHF2, PLEKHG1, PLEKHG2, PLEKHG3, PLEKHG4, PLEKHG5, PLEKHG7, PLEKHH1, PLEKHH2, PLEKHH3, PLEKHJ1, PLEKHM1, PLEKHM2,
PLEKHM3, PLEKHN1, PLEKHO1, PLEKHO2, PLGRKT, PLIN1, PLIN2, PLIN3, PLIN5, PLK1, PLK2, PLK3, PLK4, PLLP, PLN, PLOD1, PLOD2, PLOD3, PLP2, PLPBP, PLPP1, PLPP3, PLPP5, PLPP6, PLPPR2,
PLRG1, PLS1, PLS3, PLSCR1, PLSCR2, PLSCR3, PLSCR4, PLTP, PLVAP, PLXDC1, PLXDC2, PLXNA1, PLXNA2, PLXNA3, PLXNA4, PLXNB1, PLXNB2, PLXNB3, PLXNC1, PLXND1, PM20D2, PMAIP1, PMCH, PMEL, PMEPA1,
PMF1, PMFBP1, PML, PMM1, PMM2, PMP22, PMPCA, PMPCB, PMS1, PMS2, PMVK, PNCK, PNISR, PNKD, PNKP, PNMA1, PNMA8B, PNMA8C, PNMT, PNN, PNO1, PNP, PNPLA1, PNPLA2, PNPLA3,
PNPLA4, PNPLA6, PNPLA7, PNPLA8, PNPO, PNPT1, PNRC1, PNRC2, POC1A, POC1B, POC1B-GALNT4, POC5, PODNL1, PODXL, POF1B, POFUT1, POFUT2, POFUT3, POFUT4, POGK, POGLUT1, POGLUT2, POGLUT3, POGZ, POLA1,
POLA2, POLB, POLD1, POLD2, POLD3, POLD4, POLDIP2, POLDIP3, POLE, POLE2, POLE3, POLE4, POLG, POLG2, POLH, POLI, POLK, POLL, POLM, POLN, POLQ, POLR1A, POLR1B, POLR1C, POLR1D,
POLR1E, POLR1F, POLR1G, POLR1H, POLR2A, POLR2B, POLR2C, POLR2D, POLR2E, POLR2F, POLR2G, POLR2H, POLR2I, POLR2J, POLR2J2, POLR2J3, POLR2K, POLR2L, POLR2M, POLR3A, POLR3B, POLR3C, POLR3D, POLR3E, POLR3F,
POLR3G, POLR3GL, POLR3H, POLR3K, POLRMT, POM121, POM121C, POM121L2, POMGNT1, POMGNT2, POMK, POMP, POMT1, POMT2, POMZP3, PON2, POP1, POP4, POP5, POP7, POPDC2, POPDC3, POR, PORCN, POT1,
POU2AF1, POU2F1, POU2F2, POU2F3, POU3F1, POU3F2, POU4F1, POU4F2, POU5F1, POU6F1, POU6F2, PPA1, PPA2, PPAN, PPARA, PPARD, PPARG, PPARGC1B, PPAT, PPCDC, PPCS, PPDPF, PPEF1, PPFIA1, PPFIA3,
PPFIA4, PPFIBP1, PPFIBP2, PPHLN1, PPIA, PPIB, PPIC, PPID, PPIE, PPIF, PPIG, PPIH, PPIL1, PPIL2, PPIL3, PPIL4, PPIL6, PPIP5K2, PPM1A, PPM1B, PPM1D, PPM1E, PPM1F, PPM1G, PPM1H,
PPM1J, PPM1K, PPM1L, PPM1M, PPM1N, PPME1, PPOX, PPP1CA, PPP1CB, PPP1CC, PPP1R10, PPP1R11, PPP1R12A, PPP1R12B, PPP1R12C, PPP1R13B, PPP1R13L, PPP1R14A, PPP1R14B, PPP1R14C, PPP1R15A, PPP1R15B, PPP1R16A, PPP1R16B, PPP1R18,
PPP1R1B, PPP1R2, PPP1R21, PPP1R26, PPP1R35, PPP1R36, PPP1R37, PPP1R3B, PPP1R3D, PPP1R3E, PPP1R3F, PPP1R3G, PPP1R42, PPP1R7, PPP1R8, PPP1R9A, PPP1R9B, PPP2CA, PPP2CB, PPP2R1A, PPP2R1B, PPP2R2A, PPP2R2C, PPP2R2D, PPP2R3A,
PPP2R3B, PPP2R3C, PPP2R5A, PPP2R5B, PPP2R5C, PPP2R5D, PPP2R5E, PPP3CA, PPP3CB, PPP3CC, PPP3R1, PPP4C, PPP4R1, PPP4R2, PPP4R3A, PPP4R3B, PPP4R4, PPP5C, PPP5D1P, PPP6C, PPP6R1, PPP6R2, PPP6R3, PPRC1, PPT1,
PPT2, PPTC7, PPWD1, PPY, PQBP1, PRAC1, PRAC2, PRADC1, PRAF2, PRAG1, PRAM1, PRAME, PRC1, PRCC, PRCD, PRCP, PRDM1, PRDM10, PRDM11, PRDM14, PRDM15, PRDM2, PRDM4, PRDM5, PRDM8,
PRDM9, PRDX1, PRDX2, PRDX3, PRDX4, PRDX5, PRDX6, PREB, PRELID1, PRELID2, PRELID3A, PRELID3B, PRELP, PREP, PREPL, PREX1, PREX2, PRF1, PRG3, PRG4, PRH1, PRICKLE1, PRICKLE3, PRICKLE4, PRIM1,
PRIM2, PRIMPOL, PRKAA1, PRKAB1, PRKAB2, PRKACA, PRKACB, PRKAG1, PRKAG2, PRKAR1A, PRKAR1B, PRKAR2A, PRKAR2B, PRKCA, PRKCB, PRKCD, PRKCE, PRKCG, PRKCH, PRKCI, PRKCQ, PRKCSH, PRKCZ, PRKD1, PRKD2,
PRKD3, PRKDC, PRKN, PRKRA, PRKRIP1, PRKX, PRLHR, PRLR, PRMT1, PRMT2, PRMT2IP, PRMT3, PRMT5, PRMT6, PRMT7, PRMT9, PRND, PRNP, PRNT, PROC, PROCA1, PROCR, PROK2, PROKR1, PROM2,
PRORP, PROS1, PROSER1, PROSER2, PROSER3, PROX1, PROZ, PRP4K, PRPF18, PRPF19, PRPF3, PRPF31, PRPF38A, PRPF38B, PRPF39, PRPF4, PRPF40A, PRPF40B, PRPF6, PRPF8, PRPH, PRPS1, PRPS2, PRPSAP1, PRPSAP2,
PRR11, PRR12, PRR13, PRR14, PRR14L, PRR15, PRR16, PRR3, PRR34, PRR36, PRR4, PRR5, PRR5-ARHGAP8, PRR5L, PRR7, PRR9, PRRC1, PRRC2A, PRRC2B, PRRC2C, PRRG1, PRRG2, PRRG4, PRRT1, PRRT2,
PRRT3, PRRT4, PRRX1, PRRX2, PRSS1, PRSS12, PRSS16, PRSS21, PRSS22, PRSS23, PRSS27, PRSS35, PRSS36, PRSS46P, PRSS48, PRSS53, PRSS57, PRTFDC1, PRTG, PRTN3, PRUNE1, PRUNE2, PRXL2A, PRXL2B, PRXL2C,
PSAP, PSAPL1, PSAT1, PSCA, PSD, PSD3, PSD4, PSEN1, PSEN2, PSENEN, PSIP1, PSKH1, PSMA1, PSMA2, PSMA3, PSMA4, PSMA5, PSMA6, PSMA7, PSMA8, PSMB1, PSMB10, PSMB3, PSMB4, PSMB5,
PSMB6, PSMB7, PSMB8, PSMB9, PSMC1, PSMC2, PSMC3, PSMC3IP, PSMC4, PSMC5, PSMC6, PSMD1, PSMD10, PSMD11, PSMD12, PSMD13, PSMD14, PSMD2, PSMD3, PSMD4, PSMD5, PSMD6, PSMD7, PSMD8, PSMD9,
PSME1, PSME2, PSME3, PSME3IP1, PSME4, PSMF1, PSMG1, PSMG2, PSMG3, PSMG4, PSORS1C1, PSPC1, PSPH, PSRC1, PSTK, PSTPIP1, PSTPIP2, PTAR1, PTBP1, PTBP2, PTBP3, PTCD1, PTCD2, PTCD3, PTCH1,
PTCH2, PTDSS1, PTDSS2, PTEN, PTER, PTGDR2, PTGDS, PTGER2, PTGER3, PTGER4, PTGES, PTGES2, PTGES3, PTGES3L, PTGFR, PTGFRN, PTGIR, PTGIS, PTGR1, PTGR2, PTGR3, PTGS1, PTGS2, PTH1R, PTH2,
PTH2R, PTK2, PTK2B, PTK6, PTK7, PTMA, PTMS, PTN, PTOV1, PTP4A1, PTP4A2, PTP4A3, PTPA, PTPDC1, PTPMT1, PTPN1, PTPN11, PTPN12, PTPN13, PTPN14, PTPN18, PTPN2, PTPN21, PTPN22, PTPN23,
PTPN3, PTPN4, PTPN6, PTPN7, PTPN9, PTPRA, PTPRB, PTPRC, PTPRCAP, PTPRD, PTPRE, PTPRF, PTPRG, PTPRH, PTPRJ, PTPRK, PTPRM, PTPRN, PTPRN2, PTPRR, PTPRU, PTRH1, PTRH2, PTRHD1, PTS,
PTTG1, PTTG1IP, PTTG2, PTX3, PUDP, PUF60, PUM1, PUM2, PUM3, PURA, PURB, PURG, PUS1, PUS10, PUS3, PUS7, PUS7L, PUSL1, PVALB, PVR, PVRIG, PWP1, PWP2, PWWP2A, PWWP2B,
PWWP3A, PXDC1, PXDN, PXK, PXMP2, PXMP4, PXN, PXT1, PXYLP1, PYCARD, PYCR1, PYCR2, PYCR3, PYGB, PYGL, PYGM, PYGO1, PYGO2, PYM1, PYROXD1, PYROXD2, PYURF, PYY, QARS1, QDPR,
QKI, QNG1, QPCT, QPCTL, QPRT, QRFP, QRICH1, QRSL1, QSER1, QSOX1, QSOX2, QTGAL, QTMAN, QTRT1, QTRT2, R3HCC1, R3HCC1L, R3HDM1, R3HDM2, R3HDM4, RAB10, RAB11A, RAB11B, RAB11FIP1, RAB11FIP2,
RAB11FIP3, RAB11FIP4, RAB11FIP5, RAB12, RAB13, RAB14, RAB15, RAB17, RAB18, RAB19, RAB1A, RAB1B, RAB20, RAB21, RAB22A, RAB23, RAB24, RAB26, RAB27A, RAB27B, RAB28, RAB29, RAB2A, RAB2B, RAB30,
RAB31, RAB32, RAB33A, RAB33B, RAB34, RAB35, RAB36, RAB37, RAB38, RAB39A, RAB39B, RAB3A, RAB3C, RAB3D, RAB3GAP1, RAB3GAP2, RAB3IL1, RAB3IP, RAB40B, RAB40C, RAB42, RAB43, RAB44, RAB4A, RAB4B,
RAB5A, RAB5B, RAB5C, RAB5IF, RAB6A, RAB6B, RAB7A, RAB7B, RAB8A, RAB8B, RAB9A, RABAC1, RABEP1, RABEP2, RABEPK, RABGAP1, RABGAP1L, RABGEF1, RABGGTA, RABGGTB, RABIF, RABL2A, RABL2B, RABL3, RABL6,
RAC1, RAC2, RAC3, RACGAP1, RACK1, RAD1, RAD17, RAD18, RAD21, RAD21L1, RAD23A, RAD23B, RAD50, RAD51, RAD51AP1, RAD51AP2, RAD51B, RAD51C, RAD51D, RAD52, RAD54B, RAD54L, RAD54L2, RAD9A, RAD9B,
RADIL, RAE1, RAET1E, RAET1G, RAET1L, RAF1, RAG1, RAI1, RAI14, RALA, RALB, RALBP1, RALGAPA1, RALGAPA2, RALGAPB, RALGDS, RALGPS1, RALGPS2, RALY, RAMAC, RAMP1, RAN, RANBP1, RANBP10, RANBP17,
RANBP2, RANBP3, RANBP3L, RANBP6, RANBP9, RANGAP1, RANGRF, RAP1A, RAP1B, RAP1GAP, RAP1GAP2, RAP1GDS1, RAP2A, RAP2B, RAP2C, RAPGEF1, RAPGEF2, RAPGEF3, RAPGEF4, RAPGEF5, RAPGEF6, RAPGEFL1, RAPH1, RARA, RARB,
RARG, RARRES1, RARS1, RARS2, RASA1, RASA2, RASA3, RASAL1, RASAL2, RASAL3, RASD1, RASD2, RASEF, RASGEF1A, RASGEF1B, RASGEF1C, RASGRF1, RASGRF2, RASGRP1, RASGRP2, RASGRP3, RASGRP4, RASIP1, RASL10A, RASL10B,
RASL11A, RASL11B, RASL12, RASSF1, RASSF2, RASSF3, RASSF4, RASSF5, RASSF6, RASSF7, RASSF8, RAVER1, RAVER2, RAX2, RB1, RB1CC1, RBAK, RBAK-RBAKDN, RBBP4, RBBP5, RBBP6, RBBP7, RBBP8, RBBP8NL, RBBP9,
RBCK1, RBFA, RBFOX1, RBFOX2, RBIS, RBKS, RBL1, RBL2, RBM10, RBM11, RBM12, RBM12B, RBM14, RBM15, RBM15B, RBM17, RBM18, RBM19, RBM20, RBM22, RBM23, RBM25, RBM26, RBM27, RBM28,
RBM3, RBM33, RBM34, RBM38, RBM39, RBM4, RBM41, RBM42, RBM43, RBM45, RBM47, RBM48, RBM4B, RBM5, RBM6, RBM7, RBM8A, RBMS1, RBMS2, RBMS3, RBMX, RBMX2, RBMXL1, RBPJ, RBPJL,
RBPMS, RBPMS2, RBSN, RBX1, RC3H1, RC3H2, RCAN1, RCAN2, RCAN3, RCBTB1, RCBTB2, RCC1, RCC1L, RCC2, RCCD1, RCE1, RCHY1, RCL1, RCN1, RCN2, RCN3, RCOR1, RCOR2, RCOR3, RCSD1,
RD3, RDH10, RDH11, RDH12, RDH13, RDH14, RDH5, RDM1, RDX, RECK, RECQL, RECQL4, RECQL5, REELD1, REEP1, REEP2, REEP3, REEP4, REEP5, REEP6, REG1A, REG4, REL, RELA, RELB,
RELCH, RELL1, RELL2, RELN, RELT, REM1, REN, RENBP, REPIN1, REPS1, REPS2, RER1, RERE, RERG, RESF1, RESP18, REST, RET, RETN, RETREG1, RETREG2, RETREG3, RETSAT, REV1, REV3L,
REX1BD, REXO1, REXO2, REXO4, REXO5, RFC1, RFC2, RFC3, RFC4, RFC5, RFESD, RFFL, RFK, RFLNA, RFNG, RFPL2, RFPL3, RFT1, RFTN1, RFWD3, RFX1, RFX2, RFX3, RFX4, RFX5,
RFX7, RFX8, RFXANK, RFXAP, RGCC, RGL1, RGL2, RGL3, RGL4, RGMA, RGMB, RGP1, RGPD8, RGS1, RGS10, RGS12, RGS13, RGS14, RGS16, RGS17, RGS18, RGS19, RGS2, RGS20, RGS22,
RGS3, RGS4, RGS5, RGS6, RGS9, RGS9BP, RHAG, RHBDD1, RHBDD2, RHBDD3, RHBDF1, RHBDF2, RHBG, RHCE, RHCG, RHD, RHEB, RHEBL1, RHEX, RHNO1, RHOA, RHOB, RHOBTB1, RHOBTB2, RHOBTB3,
RHOC, RHOD, RHOF, RHOG, RHOH, RHOQ, RHOT1, RHOT2, RHOU, RHPN1, RHPN2, RIBC1, RIBC2, RIC1, RIC3, RIC8A, RIC8B, RICTOR, RIDA, RIF1, RIGI, RIIAD1, RILP, RILPL1, RILPL2,
RIMKLB, RIMOC1, RIMS2, RIMS3, RIMS4, RIN1, RIN2, RIN3, RING1, RINL, RINT1, RIOK1, RIOK2, RIOK3, RIOX1, RIOX2, RIPK1, RIPK2, RIPK3, RIPK4, RIPOR1, RIPOR2, RIPOR3, RIPPLY2, RIT1,
RITA1, RLF, RLIG1, RLIM, RMC1, RMDN1, RMDN2, RMDN3, RMI1, RMI2, RMND1, RMND5B, RMP64, RNASE11, RNASE4, RNASE6, RNASEH1, RNASEH2A, RNASEH2B, RNASEH2C, RNASEK, RNASEK-C17orf49, RNASEL, RNASET2, RND1,
RND2, RND3, RNF10, RNF103, RNF11, RNF111, RNF113A, RNF114, RNF115, RNF121, RNF122, RNF123, RNF126, RNF13, RNF130, RNF135, RNF138, RNF139, RNF14, RNF141, RNF144A, RNF144B, RNF145, RNF146, RNF149,
RNF150, RNF151, RNF152, RNF157, RNF166, RNF167, RNF168, RNF169, RNF170, RNF175, RNF181, RNF182, RNF183, RNF185, RNF186, RNF187, RNF19A, RNF19B, RNF2, RNF20, RNF207, RNF208, RNF212, RNF212B, RNF213,
RNF214, RNF215, RNF216, RNF217, RNF220, RNF224, RNF227, RNF24, RNF25, RNF26, RNF31, RNF32, RNF34, RNF38, RNF39, RNF4, RNF40, RNF41, RNF43, RNF44, RNF5, RNF6, RNF7, RNF8, RNFT1,
RNFT2, RNGTT, RNH1, RNLS, RNMT, RNPC3, RNPEP, RNPEPL1, RNPS1, RO60, ROBO1, ROBO2, ROBO3, ROCK1, ROCK2, ROGDI, ROM1, ROMO1, ROPN1L, ROR1, ROR2, RORA, RORC, RP2, RP9,
RPA1, RPA2, RPA3, RPAIN, RPAP1, RPAP2, RPAP3, RPE, RPEL1, RPF1, RPF2, RPGR, RPGRIP1, RPGRIP1L, RPH3AL, RPIA, RPL10, RPL10A, RPL11, RPL12, RPL13, RPL13A, RPL14, RPL15, RPL17,
RPL17-C18orf32, RPL18, RPL18A, RPL19, RPL21, RPL22, RPL22L1, RPL23, RPL23A, RPL24, RPL26, RPL26L1, RPL27, RPL27A, RPL28, RPL29, RPL3, RPL30, RPL31, RPL32, RPL34, RPL35, RPL35A, RPL36, RPL36A,
RPL36A-HNRNPH2, RPL36AL, RPL37, RPL37A, RPL38, RPL39, RPL39L, RPL3L, RPL4, RPL41, RPL5, RPL6, RPL7, RPL7A, RPL7L1, RPL8, RPL9, RPLP0, RPLP1, RPLP2, RPN1, RPN2, RPP14, RPP21, RPP25,
RPP25L, RPP30, RPP38, RPP40, RPRD1A, RPRD1B, RPRD2, RPRM, RPS10, RPS10-NUDT3, RPS11, RPS12, RPS13, RPS14, RPS15, RPS15A, RPS16, RPS17, RPS18, RPS19, RPS19BP1, RPS2, RPS20, RPS21, RPS23,
RPS24, RPS25, RPS26, RPS27, RPS27A, RPS27L, RPS28, RPS29, RPS3, RPS3A, RPS4X, RPS4Y1, RPS5, RPS6, RPS6KA1, RPS6KA2, RPS6KA3, RPS6KA4, RPS6KA5, RPS6KB1, RPS6KB2, RPS6KC1, RPS6KL1, RPS7, RPS8,
RPS9, RPSA, RPTN, RPTOR, RPUSD1, RPUSD2, RPUSD3, RPUSD4, RRAD, RRAGA, RRAGB, RRAGC, RRAGD, RRAS, RRAS2, RRBP1, RREB1, RRM1, RRM2, RRM2B, RRN3, RRP1, RRP12, RRP15, RRP1B,
RRP36, RRP7A, RRP8, RRP9, RRS1, RS1, RSAD1, RSAD2, RSBN1, RSBN1L, RSF1, RSL1D1, RSL24D1, RSPH1, RSPH14, RSPH3, RSPH4A, RSPH6A, RSPH9, RSPO1, RSPO2, RSPO4, RSPRY1, RSRC1, RSRC2,
RSRP1, RSU1, RTBDN, RTCA, RTCB, RTEL1, RTEL1-TNFRSF6B, RTF1, RTF2, RTKN, RTKN2, RTL10, RTL4, RTL5, RTL6, RTL8A, RTL8B, RTL8C, RTN1, RTN2, RTN3, RTN4, RTN4IP1, RTN4R, RTN4RL1,
RTN4RL2, RTP4, RTRAF, RTTN, RUBCN, RUBCNL, RUFY1, RUFY2, RUFY3, RUFY4, RUMY1, RUMY2, RUNDC1, RUNDC3A, RUNDC3B, RUNX1, RUNX1T1, RUNX2, RUNX3, RUSC1, RUSC2, RUSF1, RUVBL1, RUVBL2, RWDD1,
RWDD2A, RWDD2B, RWDD3, RWDD4, RXFP1, RXFP4, RXRA, RXRB, RXYLT1, RYBP, RYK, RYR2, RYR3, S100A1, S100A10, S100A11, S100A12, S100A13, S100A14, S100A16, S100A2, S100A3, S100A4, S100A5, S100A6,
S100A7P3, S100A8, S100A9, S100B, S100P, S100PBP, S100Z, S1PR1, S1PR2, S1PR3, S1PR4, S1PR5, SAA1, SAAL1, SAC3D1, SACK1A, SACK1D, SACK1E, SACK1F, SACK1G, SACK1H, SACM1L, SACS, SAE1, SAFB,
SAFB2, SALL1, SALL2, SALL4, SAMD10, SAMD11, SAMD12, SAMD13, SAMD14, SAMD15, SAMD3, SAMD4A, SAMD4B, SAMD8, SAMD9, SAMD9L, SAMHD1, SAMM50, SAMSN1, SAMTOR, SANBR, SAP130, SAP18, SAP30, SAP30BP,
SAP30L, SAPCD2, SAR1A, SAR1B, SARAF, SARDH, SARM1, SARNP, SARS1, SARS2, SART1, SART3, SASH1, SASH3, SASS6, SAT1, SAT2, SATB1, SATB2, SAV1, SAXO1, SAXO2, SAXO4, SAXO5, SAXO6,
SAYSD1, SBDS, SBF1, SBF2, SBK1, SBK3, SBNO1, SBNO2, SBSN, SBSPON, SC5D, SCAF1, SCAF11, SCAF4, SCAF8, SCAI, SCAMP1, SCAMP2, SCAMP3, SCAMP4, SCAMP5, SCAND1, SCAND3, SCAP, SCAPER,
SCARA5, SCARB1, SCARB2, SCARF1, SCCPDH, SCD, SCD5, SCFD1, SCFD2, SCG2, SCG3, SCG5, SCGB2B2, SCIMP, SCIN, SCLT1, SCLY, SCMH1, SCML1, SCML2, SCML4, SCN11A, SCN1A, SCN1B, SCN2A,
SCN3A, SCN3B, SCN4B, SCN5A, SCN8A, SCN9A, SCNM1, SCNN1A, SCNN1D, SCNN1G, SCO1, SCO2, SCOC, SCP2, SCPEP1, SCRIB, SCRN1, SCRN2, SCRN3, SCRT1, SCRT2, SCUBE1, SCUBE2, SCUBE3, SCX,
SCYGR1, SCYGR10, SCYL1, SCYL2, SCYL3, SDAD1, SDC1, SDC2, SDC3, SDC4, SDCBP, SDCBP2, SDCCAG8, SDE2, SDF2, SDF2L1, SDF4, SDHA, SDHAF1, SDHAF2, SDHAF3, SDHAF4, SDHB, SDHC, SDHD,
SDK1, SDK2, SDR16C5, SDR39U1, SDR42E1, SDR42E2, SDS, SDSL, SEC11A, SEC11C, SEC13, SEC14L1, SEC14L2, SEC14L5, SEC14L6, SEC16A, SEC16B, SEC22A, SEC22B, SEC22C, SEC23A, SEC23B, SEC23IP, SEC24A, SEC24B,
SEC24C, SEC24D, SEC31A, SEC31B, SEC61A1, SEC61A2, SEC61B, SEC61G, SEC62, SEC63, SECISBP2, SECISBP2L, SECTM1, SEH1L, SEL1L, SEL1L2, SEL1L3, SELENBP1, SELENOF, SELENOH, SELENOI, SELENOK, SELENOM, SELENON, SELENOO,
SELENOP, SELENOS, SELENOT, SELENOV, SELENOW, SELL, SELP, SELPLG, SEM1, SEMA3A, SEMA3B, SEMA3C, SEMA3D, SEMA3E, SEMA3F, SEMA3G, SEMA4A, SEMA4B, SEMA4C, SEMA4D, SEMA4F, SEMA5A, SEMA5B, SEMA6A, SEMA6B,
SEMA6C, SEMA6D, SEMA7A, SENP1, SENP2, SENP3, SENP3-EIF4A1, SENP5, SENP6, SENP7, SENP8, SEPHS1, SEPHS2, SEPSECS, SEPTIN1, SEPTIN10, SEPTIN11, SEPTIN2, SEPTIN4, SEPTIN5, SEPTIN6, SEPTIN7, SEPTIN8, SEPTIN9, SERAC1,
SERBP1, SERF2, SERGEF, SERHL2, SERINC1, SERINC2, SERINC3, SERINC4, SERINC5, SERP1, SERPINA1, SERPINB1, SERPINB10, SERPINB2, SERPINB5, SERPINB6, SERPINB7, SERPINB8, SERPINB9, SERPINE1, SERPINE2, SERPINF1, SERPINF2, SERPING1, SERPINH1,
SERPINI1, SERTAD1, SERTAD2, SERTAD3, SERTM2, SESN1, SESN2, SESN3, SESTD1, SET, SETBP1, SETD1A, SETD1B, SETD2, SETD3, SETD4, SETD5, SETD6, SETD7, SETD9, SETDB1, SETDB2, SETMAR, SETX, SEZ6,
SEZ6L, SEZ6L2, SF1, SF3A1, SF3A2, SF3A3, SF3B1, SF3B2, SF3B3, SF3B4, SF3B5, SF3B6, SFI1, SFMBT1, SFMBT2, SFN, SFPQ, SFR1, SFRP4, SFRP5, SFSWAP, SFT2D1, SFT2D2, SFT2D3, SFTA2,
SFTPC, SFTPD, SFXN1, SFXN2, SFXN3, SFXN4, SFXN5, SGCA, SGCB, SGCE, SGCZ, SGF29, SGIP1, SGK1, SGK3, SGMS1, SGMS2, SGO1, SGO2, SGPL1, SGPP1, SGPP2, SGSH, SGSM1, SGSM2,
SGSM3, SGTA, SGTB, SH2B1, SH2B2, SH2B3, SH2D1B, SH2D2A, SH2D3A, SH2D3C, SH2D4A, SH2D4B, SH2D5, SH2D6, SH2D7, SH3BGR, SH3BGRL, SH3BGRL2, SH3BGRL3, SH3BP1, SH3BP2, SH3BP4, SH3BP5, SH3BP5L, SH3D19,
SH3GL1, SH3GLB1, SH3GLB2, SH3KBP1, SH3PXD2A, SH3PXD2B, SH3RF1, SH3RF2, SH3RF3, SH3TC1, SH3TC2, SH3YL1, SHANK1, SHANK2, SHARPIN, SHB, SHBG, SHC1, SHC2, SHC3, SHC4, SHCBP1, SHD, SHF, SHFL,
SHISA3, SHISA4, SHISA5, SHISA7, SHISA8, SHKBP1, SHLD1, SHLD2, SHLD3, SHMT1, SHMT2, SHOC1, SHOC2, SHOX2, SHPK, SHPRH, SHQ1, SHROOM1, SHROOM3, SHTN1, SIAE, SIAH1, SIAH2, SIDT1, SIDT2,
SIGIRR, SIGLEC1, SIGLEC10, SIGLEC11, SIGLEC12, SIGLEC14, SIGLEC15, SIGLEC5, SIGLEC6, SIGLEC7, SIGLEC8, SIGLEC9, SIGLECL1, SIGMAR1, SIK2, SIK3, SIKE1, SIL1, SIM1, SIM2, SIN3A, SIN3B, SINHCAF, SIPA1, SIPA1L1,
SIPA1L3, SIRAL1, SIRAL2, SIRPA, SIRPB1, SIRPB2, SIRT1, SIRT2, SIRT3, SIRT4, SIRT5, SIRT6, SIRT7, SIVA1, SIX1, SIX2, SIX4, SIX5, SIX6, SKA1, SKA2, SKA3, SKAP1, SKAP2, SKI,
SKIC2, SKIC3, SKIC8, SKIDA1, SKIL, SKOR1, SKP1, SKP2, SLA, SLA2, SLAIN1, SLAIN2, SLAMF6, SLAMF7, SLAMF8, SLAMF9, SLBP, SLC10A3, SLC10A7, SLC11A1, SLC11A2, SLC12A1, SLC12A2, SLC12A4, SLC12A5,
SLC12A6, SLC12A7, SLC12A8, SLC12A9, SLC13A3, SLC14A1, SLC14A2, SLC15A1, SLC15A2, SLC15A3, SLC15A4, SLC16A1, SLC16A10, SLC16A13, SLC16A14, SLC16A3, SLC16A5, SLC16A6, SLC16A7, SLC16A9, SLC17A3, SLC17A5, SLC17A6, SLC17A7, SLC17A9,
SLC18A1, SLC18B1, SLC19A1, SLC19A2, SLC19A3, SLC1A1, SLC1A2, SLC1A3, SLC1A4, SLC1A5, SLC1A6, SLC1A7, SLC20A1, SLC20A2, SLC22A11, SLC22A15, SLC22A17, SLC22A23, SLC22A4, SLC22A5, SLC23A1, SLC23A2, SLC24A1, SLC24A2, SLC24A3,
SLC24A4, SLC25A1, SLC25A10, SLC25A11, SLC25A12, SLC25A13, SLC25A14, SLC25A15, SLC25A16, SLC25A17, SLC25A19, SLC25A20, SLC25A21, SLC25A22, SLC25A23, SLC25A24, SLC25A25, SLC25A26, SLC25A27, SLC25A28, SLC25A29, SLC25A3, SLC25A30, SLC25A32, SLC25A33,
SLC25A35, SLC25A36, SLC25A37, SLC25A38, SLC25A39, SLC25A4, SLC25A40, SLC25A42, SLC25A43, SLC25A44, SLC25A45, SLC25A46, SLC25A48, SLC25A5, SLC25A51, SLC25A53, SLC25A6, SLC26A1, SLC26A10P, SLC26A11, SLC26A2, SLC26A4, SLC26A6, SLC27A1, SLC27A2,
SLC27A3, SLC27A4, SLC27A5, SLC27A6, SLC29A1, SLC29A2, SLC29A3, SLC29A4, SLC2A1, SLC2A10, SLC2A11, SLC2A12, SLC2A13, SLC2A14, SLC2A3, SLC2A4, SLC2A4RG, SLC2A5, SLC2A6, SLC2A8, SLC2A9, SLC30A1, SLC30A2, SLC30A3, SLC30A4,
SLC30A5, SLC30A6, SLC30A7, SLC30A9, SLC31A1, SLC31A2, SLC33A1, SLC33A2, SLC35A1, SLC35A2, SLC35A3, SLC35A4, SLC35A5, SLC35B1, SLC35B2, SLC35B3, SLC35B4, SLC35C1, SLC35D1, SLC35D2, SLC35D3, SLC35D4, SLC35E1, SLC35E2A, SLC35E2B,
SLC35E3, SLC35E4, SLC35F2, SLC35F3, SLC35F4, SLC35F5, SLC35F6, SLC35G1, SLC35G2, SLC35G6, SLC35H1, SLC36A1, SLC36A3, SLC36A4, SLC37A1, SLC37A2, SLC37A3, SLC38A1, SLC38A10, SLC38A12, SLC38A2, SLC38A5, SLC38A6, SLC38A7, SLC38A9,
SLC39A1, SLC39A10, SLC39A11, SLC39A13, SLC39A14, SLC39A2, SLC39A3, SLC39A4, SLC39A5, SLC39A6, SLC39A7, SLC39A8, SLC39A9, SLC3A2, SLC40A1, SLC41A1, SLC41A2, SLC41A3, SLC43A1, SLC43A2, SLC43A3, SLC44A1, SLC44A2, SLC44A3, SLC45A3,
SLC45A4, SLC46A1, SLC46A2, SLC46A3, SLC47A1, SLC47A2, SLC48A1, SLC49A3, SLC49A4, SLC4A11, SLC4A1AP, SLC4A2, SLC4A5, SLC4A7, SLC4A8, SLC50A1, SLC51A, SLC51B, SLC52A2, SLC52A3, SLC5A10, SLC5A3, SLC5A5, SLC5A6, SLC60A1,
SLC60A2, SLC61A1, SLC66A1, SLC66A1LP, SLC66A2, SLC66A3, SLC67A1, SLC67A1-AS, SLC67A2, SLC68A1, SLC6A12, SLC6A18, SLC6A19, SLC6A2, SLC6A20, SLC6A5, SLC6A6, SLC6A7, SLC6A8, SLC6A9, SLC71A1, SLC71A2, SLC71A3P, SLC75A1, SLC7A1,
SLC7A10, SLC7A11, SLC7A2, SLC7A5, SLC7A6, SLC7A6OS, SLC7A7, SLC7A8, SLC8A2, SLC8A3, SLC8B1, SLC9A1, SLC9A2, SLC9A4, SLC9A5, SLC9A6, SLC9A7, SLC9A8, SLC9A9, SLC9B1, SLC9B2, SLC9C2, SLC9D1, SLCO2B1, SLCO3A1,
SLCO4A1, SLCO4C1, SLCO5A1, SLF1, SLF2, SLFN11, SLFN12, SLFN12L, SLFN13, SLFN5, SLIRP, SLIRP-OT1, SLIT2, SLIT3, SLITRK5, SLITRK6, SLK, SLMAP, SLPI, SLTM, SLU7, SLX4, SLX4IP, SLX9, SMAD1,
SMAD2, SMAD3, SMAD4, SMAD5, SMAD6, SMAD7, SMAGP, SMAP1, SMAP2, SMARCA2, SMARCA4, SMARCA5, SMARCAD1, SMARCAL1, SMARCB1, SMARCC1, SMARCC2, SMARCD1, SMARCD2, SMARCD3, SMARCE1, SMC1A, SMC1B, SMC2, SMC3,
SMC4, SMC5, SMC6, SMCHD1, SMCO4, SMCR8, SMDT1, SMG1, SMG5, SMG6, SMG7, SMG8, SMG9, SMIM1, SMIM10, SMIM10L1, SMIM10L2A, SMIM10L2B, SMIM12, SMIM13, SMIM14, SMIM15, SMIM19, SMIM20, SMIM24,
SMIM26, SMIM29, SMIM3, SMIM30, SMIM35, SMIM5, SMIM7, SMIM8, SMIM9, SMKR1, SMN1, SMNDC1, SMO, SMOC1, SMOC2, SMOX, SMPD1, SMPD2, SMPD3, SMPD4, SMPDL3A, SMPDL3B, SMS, SMTN, SMU1,
SMUG1, SMURF1, SMURF2, SMYD2, SMYD3, SMYD4, SMYD5, SNAI1, SNAI2, SNAI3, SNAP23, SNAP25, SNAP29, SNAP47, SNAP91, SNAPC1, SNAPC2, SNAPC3, SNAPC4, SNAPC5, SNAPIN, SNCA, SND1, SNED1, SNF8,
SNIP1, SNN, SNORC, SNPH, SNRK, SNRNP200, SNRNP25, SNRNP27, SNRNP35, SNRNP40, SNRNP48, SNRNP70, SNRPA, SNRPA1, SNRPB, SNRPB2, SNRPC, SNRPD1, SNRPD2, SNRPD3, SNRPE, SNRPF, SNRPG, SNRPN, SNTB1,
SNTB2, SNTG1, SNTG2, SNU13, SNUPN, SNURF, SNW1, SNX1, SNX10, SNX11, SNX12, SNX13, SNX14, SNX15, SNX16, SNX17, SNX18, SNX19, SNX2, SNX20, SNX21, SNX22, SNX24, SNX25, SNX27,
SNX29, SNX3, SNX30, SNX31, SNX32, SNX33, SNX4, SNX5, SNX6, SNX8, SNX9, SOAT1, SOBP, SOCS1, SOCS2, SOCS3, SOCS4, SOCS5, SOCS6, SOCS7, SOD1, SOD2, SOHLH2, SON, SORBS1,
SORBS2, SORBS3, SORCS2, SORD, SORL1, SORT1, SOS1, SOS2, SOST, SOSTDC1, SOWAHC, SOWAHD, SOX1, SOX11, SOX12, SOX13, SOX15, SOX18, SOX21, SOX4, SOX5, SOX6, SOX7, SOX8, SOX9,
SP1, SP100, SP110, SP140, SP140L, SP2, SP3, SP4, SP5, SP6, SP7, SP9, SPA17, SPAAR, SPACA5, SPACA6, SPACA9, SPACDR, SPAG1, SPAG16, SPAG17, SPAG4, SPAG5, SPAG6, SPAG7,
SPAG8, SPAG9, SPARC, SPART, SPAST, SPATA1, SPATA12, SPATA13, SPATA17, SPATA2, SPATA20, SPATA21, SPATA22, SPATA24, SPATA2L, SPATA31F3, SPATA31H1, SPATA32, SPATA33, SPATA4, SPATA6, SPATA6L, SPATA7, SPATA9, SPATC1,
SPATC1L, SPATS2, SPC24, SPC25, SPCS1, SPCS2, SPCS3, SPDL1, SPDYA, SPDYC, SPECC1, SPECC1L, SPEF1, SPEF2, SPEG, SPEN, SPESP1, SPG11, SPG21, SPG7, SPHK1, SPHK2, SPI1, SPICE1, SPIDR,
SPIN1, SPIN2B, SPIN3, SPIN4, SPINDOC, SPINK13, SPINK4, SPINK5, SPINK6, SPINT1, SPINT2, SPIRE1, SPIRE2, SPMAP2L, SPMIP4, SPMIP5, SPN, SPNS1, SPNS2, SPNS3, SPOCD1, SPOCK2, SPOCK3, SPON2, SPOP,
SPOPL, SPOUT1, SPP1, SPPL2A, SPPL2B, SPPL3, SPR, SPRED1, SPRED2, SPRED3, SPRING, SPRR1B, SPRTN, SPRY1, SPRY2, SPRY4, SPRYD3, SPRYD4, SPRYD7, SPSB1, SPSB2, SPSB3, SPSB4, SPTA1, SPTAN1,
SPTB, SPTBN1, SPTBN2, SPTBN4, SPTBN5, SPTLC1, SPTLC2, SPTSSA, SPTSSB, SPTY2D1, SPX, SQLE, SQOR, SQSTM1, SRA1, SRBD1, SRC, SRCAP, SRCIN1, SRD5A1, SRD5A3, SREBF1, SREBF2, SREK1, SREK1IP1,
SRF, SRFBP1, SRGAP1, SRGAP2, SRGAP2C, SRGAP3, SRGN, SRI, SRM, SRP14, SRP19, SRP54, SRP68, SRP72, SRP9, SRPK1, SRPK2, SRPK3, SRPRA, SRPRB, SRPX2, SRR, SRRD, SRRM1, SRRM2
